periventricular stratum of r8Tr
Mus musculus, Enrichr library Allen Brain Atlas

Set type: genes expressed above or below the brain average in a brain structure
Resource: http://www.brain-map.org/

Up-regulated or higher (301):
Plekhg2, Elf3, Siglece, Hmmr, KIAA0391, Zfx, Bend3, Rgn, Mbd3l1, Tmem39a, Mavs, Exog, Taf5, Ddx11, Chrnb1, Hectd3, Itprip, Ints11, Pcdhgb1, Wfikkn1, Idua, Pax4, Ddr1, Vrtn, Plaat5,
Antkmt, Ing1, Phox2a, Tshb, Ttc34, Adamts6, Ddt, Zfp142, Fech, Col13a1, Oat, Nop10, Hoxa2, Hmx1, Samhd1, Pcsk4, Cecr2, Gabrr2, Ntrk1, Aass, Trp53, Sdr16c5, Leprot, Gpr101, Msgn1,
Wt1, Etv3, Tekt1, Lhfpl2, Pigx, Tagln2, Stx17, Klkb1, Bbs1, OR51T1, Lrp5, She, Scaper, Pafah1b3, Id1, Ubxn10, Rida, Apoa5, Plekhn1, Gpr153, C1galt1c1, Pex11b, Cst11, Nodal, Akr1b1,
Ctrl, Phf6, Ptcra, Tmem43, Ccdc154, Cul4b, Mmut, Lig1, Cog5, Haus1, Iqcj, Ghr, Ptgr2, EIF2S3, Ndst2, Tmem192, Nfatc2ip, Il1rl2, Olig3, Dsc2, C16ORF92, Ankrd61, Lgals4, Txn1, Tlr7,
Gjb3, Spint4, Npff, Pde3b, ADSS, Panx1, Hpx, Armcx5, Hmox1, Hmgb4, Plac8, Tcirg1, Rcl1, Mb, Slc35b1, Alx1, Celsr1, Lrrc10, Gyg1, ZNF773, Aif1, Asb2, Tas2r138, Greb1l, Jkamp,
Rem1, Wif1, Gadd45gip1, Plekha3, Adam19, Gpr139, Selenon, Asb15, Xpnpep2, Tbata, Sack1b, Zfp704, Stk32a, Lrsam1, Elovl7, Cngb3, Kl, Chrm5, Kat5, Marchf8, Ahctf1, Acaca, Tarm1, Rrm2b, Syce2,
Wdr70, Ywhaz, Kcnj14, Pus7, Zfp341, Unc93a, Fgfr3, Lipt2, Mettl27, Mad1l1, Snx22, DEFB116, Vit, Srd5a1, Apcs, Csgalnact2, Tmc7, Klf1, Bhmt2, Rrm1, Gab1, Ppfibp2, Slco1c1, Aicda, Taar9,
Bivm, Cd80, Mgam, Sat2, Cimap1a, Tcfl5, Myo7a, Fasn, Commd8, St8sia4, Itga10, Nrl, Hdhd3, Gfra3, Ly6g6d, Ifne, Fzd10, Lrrc34, Lmx1a, A2m, Fzd4, Myot, Spmap2, Awat1, Lama1,
Atp9b, Rasgrp3, Parn, H13, Alms1, Mospd3, Prpf3, Lin9, Rbms3, Psen1, S100a10, Mast4, Stk36, Edil3, Grem2, Nsdhl, Tmx1, Ly6g6c, Elf4, Rs1, Or10c1, Lrriq4, Cpa4, Adam9, Mpz,
Zfp846, C16ORF58, Haus6, Aldh1a3, Mkks, Slc35h1, Lrp1b, Pkd1l2, Gal3st2, Tgfb1, Tyw3, TAZ, Tgif1, Dcdc5, Rbm3, Arhgef16, Gemin5, Tmod3, Mab21l2, Fggy, Patl2, Ubfd1, Saxo1, Plin2, Zfp786,
Slc23a3, Bpifa3, Lrrc52, Zmym4, Mab21l1, Col8a1, ZNF251, Adamts10, Bicd1, Rhbdf1, Scgn, Lrch2, Hoxb2, Fmn1, Inmt, Adap2, Ift74, Dydc2, Lztfl1, Ptpn7, Dao, Slc30a7, Tmem208, Sycp3, Galr2,
Lcn6, Iqch, F11r, Itga11, Jag2, Mier3, Rgs5, Map4k5, Rtl5, Kcna5, Fan1, C19ORF44, Igfbp3, A4galt, Spaca7, Scn9a, Parvb, Atp1b4, Mitf, Dmac2l, Slc6a16, Gatad1, Fam170a, Agr2, C3ORF33,
Tbx6

Down-regulated or lower (300):
1700024G13Rik, Abhd13, Acoxl, Ada, Agbl5, Agpat1, Agxt, Ahsa1, Airim, Alas1, Aldh3a2, Alg3, Alkbh7, Ang, Anpep, Anxa13, Apip, Apoc4, Appbp2, Araf, Areg, Arf6, Arhgap24, Arsk, Asb17,
Atg13, Aup1, B3gnt3, B9d2, Banp, Bcl2l14, Bhlha15, Blk, Bmp15, Brox, Bsnd, Bspry, C10ORF32, C11ORF24, C11ORF49, C11ORF54, C14ORF39, C19ORF70, C1ORF177, C5ORF30, Capg, Cbx2, Ccdc7a, Ccnb2, Ccnl2,
Cd40, Cd5, Cdc42ep1, Cdc42ep2, Cenpm, Chac2, Clcnkb, Cldn18, Cldn6, Cog2, Cog8, Col22a1, Comt, Copb1, Cpt1b, Cpxm2, Ctse, Cwf19l1, Cxcl17, Cyb5rl, Cybrd1, CYP3A5, Dcaf12, Dcakd, Dctn5,
Ddb2, Derl1, Dhfr, Diaph3, Dnase1l3, Dolk, Dpagt1, Dpyd, Dync1li1, Eaf2, Ect2, Edaradd, Eif3b, Eif3m, Ell, Emcn, Emp3, Eng, Enox1, Epsti1, Esco1, F2rl1, FAHD2B, Fam110a, Fam20b,
Fam47c, Fancd2, Fank1, Farp2, Fbp1, Fbxo30, Fgb, Fgd6, Fgf3, Fiz1, Flcn, Fmo2, Fndc7, FUT10, G3bp1, Gast, Gatd1, Gbp7, Gimap6, Gnmt, Gpr3, Gpr4, Gsg1, Gypc, Heatr6,
Hgfac, Hsd17b4, Hsd3b2, Hyal1, Ido2, Igsf9, Il31ra, Il5ra, Isca1, Itgb7, Kcnk10, Kdm3a, Klf15, Klhdc4, Kmt5b, Kras, Krt16, Lenep, Lmbr1, Lox, Lrrc40, Ltf, Ltv1, Luc7l, Lyl1,
Lyplal1, Lyrm2, Mageh1, Mcoln2, Mdfi, Med27, Med6, Megf6, Meltf, Mettl22, Mfap2, Mgst1, Mical2, Mgat1, Mprip, Mrpl30, Mrps16, Mtmr10, Muc6, Myf6, Myl6b, Nmi, Nans, Nck1, Nck2,
Ndufb11, Nedd4l, Nek6, Nemp1, Nipal2, Nkd1, Nnmt, Noc4l, Nono, Nop16, Nox4, Npepps, Nrap, Nudc, Nup42, Nup50, Nup88, Nxnl1, Nxt1, Olah, Or4b1, Padi6, Pafah1b2, Pank1, Pank3,
Pck2, Pdc, Pdzd4, Pglyrp1, Phf23, Pigyl, Pirb, Pkm, Plcl2, Plekhf1, Polr1g, Polr2h, Polr3f, Pop1, Proc, Psmb8, Rab17, Rab24, Rad51ap1, Rad9b, Rarres1, Rcc1, Reep3, REG1A, Rgmb,
Rhou, Riok2, Rnasek, Rnf144b, Rnf180, Rnf2, Rnft1, Rpap2, Rpl27, Scly, Scn5a, Sdhaf4, Sdhc, Sema5b, SERPINA1, Serpinb11, Serpinc1, Sfxn2, Sgce, Sh3bp2, Sh3yl1, Sirpb1a, Sirt3, Sirt6, Slc19a3,
Slc4a1ap, Smtnl1, Snrnp70, Sqor, Srpx2, Ssx2ip, St6gal1, Stk16, Stmn4, Strc, Svbp, Sys1, Tagap, Tdrd3, Tecpr1, Tesk2, Tex13a, Thap1, Timm17b, Tlcd4, Tmem129, Tmt1b, Tpsg1, Trappc9, Trim47,
Tspyl1, Tssk2, Ttc8, Tubg2, Twsg1, Ube2h, Ube2i, Uhrf1, Upp2, Vmo1, Vti1b, Washc3, Xrcc2, Xrcc4, Yipf4, Yipf5, Zcchc9, Zdhhc4, Zfand6, Zfp422, Zfp608, Zfpl1, ZNF644, Zscan20, Zswim1
